Disease: Meier-Gorlin syndrome 6
Species: Mus musculus
Database: Alliance of Genome Resources disease annotations
Description: A Meier-Gorlin syndrome that has material basis in heterozygous mutation in the GMNN gene on chromosome 6p22.
Identifier: DOID:0080517
Synonyms: GMNN-related condition; MGORS6
Parent terms: is a autosomal dominant disease; is a Meier-Gorlin syndrome
Evidence codes: IEA electronic annotation

Associated genes (1):
- Gmnn (geminin): implicated via orthology, IEA based on GMNN (Hsa)
